Organism: Homo sapiens
Source: Harmonizome dataset GAD Gene-Disease Associations
Set type: disease
Association: gene-disease associations curated from genetic association studies
Measurement: genetic association by data aggregation from genome-wide association and other genetic association studies

Genes (33):
APOE, ARHGDIG, AXIN1, BAG6, BHMT, CBS, CCL2, CD44, CITED2, CSF1R, DHFR, ELP1, ENG, FBLN1, GATA4, GATA6, HAND2, ISL1, LEF1, MTHFD1, MTHFR, MTR, MTRR, MYLK, NKX2-5,
PDIA2, PRRC2A, REXO4, SCNN1A, SHMT1, TCN2, TNFRSF1A, ZBTB16

Gene list: congenital heart defects; heart defects, congenital
disease cluster belonging to disease group developmental (Genetic Association Database)
